# OCI-LY-19

Organism: Homo sapiens
Source: Harmonizome dataset COSMIC Cell Line Gene Mutation Profiles
Set type: cell line
Association: gene-cell line associations by mutation of gene in cell line
Measurement: gene mutation by data aggregation

cell line derived from haematopoietic_and_lymphoid_tissue (Cancer Cell Line Encyclopedia)

Genes (262):
ABCA12, ACOT11, ACP4, ADAM18, ADAMTSL2, ADGRB2, ADGRV1, AFDN, AHCY, AHRR, ALDH1A3, ALPK1, AMER3, ANKEF1, ANKRD11, ANKRD20A4P, ANKRD30A, ANKRD52, ARID1A, ARMC3, ASB15, ATL2, ATP11A, ATP1A3, ATRX,
AVIL, B4GALNT3, BBOX1, BCL2, BCLAF1, C2CD3, CCDC13, CCDC92, CD101, CD200R1, CD9, CDH22, CDH23, CEP170B, CHD1, CILK1, CMTM7, CNGB1, COL27A1, COL4A5, CORO1C, CPN1, CR1, CREBBP, CTC1,
CUL3, CYB5R1, CYFIP2, CYP2S1, DAGLB, DAOA, DAPK2, DCT, DDR2, DIS3L, DPP10, E2F4, EDA, EIF4G3, ELSPBP1, ENG, EP400, EP400P1, ESR2, EVI2A, EVPL, EXPH5, F7, FAT3, FBXL8,
FGA, FHOD1, FKBP8, FMO3, FNTB, FRMD6, GAK, GAP43, GCM1, GLE1, GLP1R, GOLGA2P5, GOLGA6A, GOLGB1, GPN1, GPR146, GRK1, GRN, GRXCR1, GSTM4, GUCY2F, H2AC8, HLA-B, HLA-DMB, HOXB4,
HR, HSPA4L, HYDIN, IL13RA2, IMPG2, ING5, IRF1, ITGA5, ITGB1, KCNA5, KCND2, KDELR2, KIAA1958, KIDINS220, KMT2D, KNL1, KPRP, KSR2, KTN1, LAMB2, LARP1B, LEUTX, LGI3, LRP2, LRRK2,
LRRTM2, MAGEC1, MANBA, MAP4, MCCC1, MDGA2, MERTK, MMAB, MMP15, MMP20, MPP7, MPST, MSH6, MSLNL, MUC4, MYH1, MYO7A, NAB2, NDUFS1, NECTIN1, NECTIN2, NGDN, NLRP14, NMNAT1, NNT,
NPHS1, NRAS, NRG3, NUDT14, NUP133, NXPE2, ONECUT1, OR10W1, OR4C11, OR51B5, OR52N1, OS9, P3H3, PAH, PCDHGA12, PCMTD1, PHLDB1, PHTF2, PIGU, PIK3R4, PKN3, PLEKHA4, PLEKHH2, PLXND1, POGZ,
POU2AF1, PPP1R12A, PRAM1, PRDM2, PROM1, RAG1, REG1B, RELT, RGL3, RHOT1, RICTOR, RNF149, RRH, RUMY1, SARAF, SCAF1, SCLY, SDHA, SEC16A, SELL, SERBP1, SGCA, SGSH, SH3RF2, SH3TC1,
SKOR1, SLA2, SLC13A5, SLC6A5, SLC9A9, SLFN5, SMG1, SNX31, SOHLH1, SP1, SRP19, ST14, ST6GALNAC6, SYNM, TAS2R43, TBCA, TCERG1L, TENM1, TEX15, TFE3, TG, TGM7, TIAM2, TIMP1, TLK1,
TMC5, TMEM71, TMEM92, TMPRSS13, TMPRSS3, TNS1, TNS2, TPI1, TPK1, TPO, TPST2, TRPA1, TRPC7, TRPM6, TTLL10, TTN, UBFD1, UBQLN4, UNKL, USP22, USP40, VILL, WDHD1, WDR33, WDR5,
XRRA1, YBX1, ZDHHC13, ZEB2, ZFHX4, ZMIZ1, ZMYM1, ZNF135, ZNF254, ZNF598, ZNF691, ZNF839
